Organism: Pseudomonas aeruginosa PAO1
Source: Gene Ontology annotations
Aspect: molecular function
Evidence codes: IBA biological aspect of ancestor; IDA direct assay; IEA electronic annotation

Genes annotated directly (3):
- eddB (extracelullar DNA degradation protein EddB): enables, IDA PMID:20370819
- endA (DNA-specific endonuclease I): enables, IBA
- PA2959 (hypothetical protein): enables, IEA

Further genes annotated to more specific terms (27):
pilU, uvrA, fimT, xseB, PA1865, ruvC, PA0099, recJ, PA4282, xthA, nth, recB, PA3200, polB, recA, PA0404, uvrB, recC, recD, PA4172, uvrC, sbcB, mutM, sbcD, crc,
PA1675, xseA

GO term: DNA nuclease activity
Catalysis of the cleavage of ester linkages within deoxyribonucleic acid.
Identifier: GO:0004536
Synonyms: deoxyribonuclease activity
Parent terms: is a nuclease activity; is a catalytic activity, acting on DNA
Child terms with annotated genes: DNA endonuclease activity (13); DNA exonuclease activity (15)
